Organism: Homo sapiens
Source: miEAA, miRTarBase mature

microRNAs (6):
hsa-miR-320a-3p, hsa-miR-15a-5p, hsa-miR-151a-3p, hsa-miR-1226-3p, hsa-miR-25-3p, hsa-miR-16-5p

microRNA set: CABIN1
